Organism: Mus musculus
Source: MSigDB 2026.2.Mm, Mammalian Phenotype Ontology

Members (10):
Slc40a1, Tlx1, Polb, Ets1, Nfe2l2, Nfkb2, Usp4, Braf, Bcl2, Wt1

Gene set: MP_INCREASED_SPLENOCYTE_APOPTOSIS
increase in the number of spleen cells undergoing programmed cell death
Exact source: MP:0009322
